Gene-disease associations from all sources, text mining included, DisGeNET
Organism: Homo sapiens

Adult Mixed Glioma: NOS1, NOS2
Adult Myxopapillary Ependymoma: NEFL, PDGFRA, HOXB13
Adult Neuroaxonal Dystrophy: NAGA, TECPR2
Adult Nodular Sclerosis Classical Hodgkin Lymphoma: DDX58
Adult Papillary Meningioma: GFAP
Adult Pelizaeus-Merzbacher Disease: LMNB1, PLP1
Adult Pineocytoma: ASMT
Adult Pure Erythroid Leukemia: ABL1, CTNNB1, FANCB, MYC, TP53
Adult Sandhoff Disease: HEXB, OGA
Adult Spinal Cord Ependymoma: MYCN, CACNG5, LINC00880
Adult T-cell lymphoma/leukaemia recurrent: CCR4
Adult T-cell lymphoma/leukaemia refractory: CCR4
Adult Type Granulosa Cell Tumor: FOXL2
Adult Xanthogranuloma: CD1A, CD68, S100A1, S100B
Adult atopic dermatitis: CHGA, CMA1, FLG, IL4R, IL13
Adult form of celiac disease: OMP, TGM2, AD12
Adult i Blood Group Phenotype: GCNT2
Adult myxedema: SLC26A4
Adult osteomalacia, unspecified: HPT
Adult rhabdomyoma: DES
Adult separation anxiety disorder: TSPO, ARSI
Adult type polycystic kidney disease type 1: COL4A5
Adult-onset chronic progressive external ophthalmoplegia with mitochondrial myopathy: RRM2B, RNASEH1
Adult-onset distal myopathy due to valosin containing protein mutation: VCP
Adult-onset growth hormone deficiency: GH1
Adult-onset night blindness: PRPH2, ROM1, C19orf12, C1QTNF5, CERKL
Advanced Cervical Carcinoma: MET
Advanced Cutaneous Melanoma of the Extremity: ADH1A, SRC
Advanced Gastric Neuroendocrine Carcinoma: CSF3
Advanced Hypopharyngeal Squamous Cell Carcinoma: CDKN2A, CD274, H3P10
Advanced Lung Carcinoma: ANGPT1, TM7SF2
Advanced Lymphoma: S100A10
Advanced Oral Cavity Squamous Cell Carcinoma: TP53
Advanced Prostate Adenocarcinoma: AR, AKR1C3
Advanced Sarcoma: CTAG1B, KDR, TP53, CTAG1A
Advanced Sleep-Phase Syndrome, Familial: PER2, CSNK1D, PER3, CLOCK, PDIK1L
Advanced Squamous Cell Carcinoma of the Oropharynx: TP53
Advanced Synovial Sarcoma: CTAG1B, HLA-A, CTAG1A
Advanced pneumatization of the mastoid process: CDH11
Advanced sleep phase: CLOCK, CRY2, CSNK1D, PER3, TIMELESS
